# Sick Headaches

Organism: Homo sapiens
Source: DisGeNET, curated associations
Class: Disease or Syndrome

Associated genes (9):
- CALCA (calcitonin related polypeptide alpha): score 0.30; CTD; 2 papers
- ESR1 (estrogen receptor 1): score 0.30; CTD; 1 papers
- HTR2A (5-hydroxytryptamine receptor 2A): score 0.30; CTD; 1 papers
- LRP1 (LDL receptor related protein 1): score 0.30; CTD; 1 papers
- TGFBR2 (transforming growth factor beta receptor 2): score 0.30; CTD; 1 papers
- FHL5 (four and a half LIM domains 5): score 0.30; CTD; 1 papers
- PRDM16 (PR/SET domain 16): score 0.30; CTD; 1 papers
- TRPM8 (transient receptor potential cation channel subfamily M member 8): score 0.30; CTD; 1 papers
- SUGCT (succinyl-CoA:glutarate-CoA transferase): score 0.30; CTD; 1 papers

UMLS: C0700438
